# negative regulation of mitotic sister chromatid segregation

Organism: Homo sapiens
Source: Harmonizome dataset GO Biological Process Annotations
Set type: biological process
Association: gene-biological process associations from curated gene annotations
Measurement: association by literature curation

Any process that stops, prevents, or reduces the frequency, rate or extent of sister chromatid segregation during mitosis. (Gene Ontology, GO_0033048)

Genes (34):
CDC20, TTK, CDC26, ANAPC5, ANAPC10, MAD2L2, BUB3, TEX14, UBE2E1, APC, UBE2D1, CDC16, CDC27, CSNK2A1, ANAPC7, ANAPC11, KLHL22, ZNF207, PSMG2, BUB1B, ANAPC4, STIL, ATM, CDC23, CENPF,
BUB1, UBE2C, PLK1, CSNK2A2, ANAPC2, MAD1L1, ANAPC1, TPR, MAD2L1

Link: http://amigo.geneontology.org/amigo/term/GO:0033048
